Organism: Mus musculus
Source: miEAA, GO Annotations indirect mature

microRNAs (45):
mmu-miR-511-5p, mmu-miR-466p-5p, mmu-miR-3064-5p, mmu-miR-3080-3p, mmu-miR-466l-5p, mmu-miR-546, mmu-miR-3082-5p, mmu-miR-3092-3p, mmu-miR-466e-5p, mmu-miR-466c-5p, mmu-miR-466o-5p, mmu-miR-532-5p, mmu-miR-3106-5p, mmu-miR-466d-5p, mmu-miR-431-5p, mmu-miR-466i-5p, mmu-miR-1946a, mmu-miR-1896, mmu-miR-24-3p, mmu-miR-339-5p, mmu-miR-10a-5p, mmu-miR-3085-3p, mmu-miR-3102-5p, mmu-miR-298-5p, mmu-miR-10b-5p,
mmu-miR-1187, mmu-miR-1946b, mmu-miR-466k, mmu-miR-1905, mmu-miR-3089-5p, mmu-miR-669e-5p, mmu-miR-129-2-3p, mmu-miR-706, mmu-miR-139-5p, mmu-miR-466a-5p, mmu-miR-290a-5p, mmu-miR-292a-5p, mmu-miR-1195, mmu-miR-126a-5p, mmu-miR-804, mmu-miR-323-5p, mmu-miR-1199-5p, mmu-miR-129-1-3p, mmu-miR-709, mmu-miR-466b-5p

microRNA set: UDP-N-acetylglucosamine metabolic process (GO:0006047)
